Gene list: MP:0003400 kinked neural tube
Species: Mus musculus
Database: Enrichr library MGI Mammalian Phenotype 2017
Set type: genes associated with a phenotype

Genes (51):
Furin, AKAP17BP, Ptpn12, Kmt2b, Pofut1, Ptpn11, Nup50, Ddx11, Ipmk, Ncstn, Aph1a, Kdm2b, Itga5, Enpp2, Tgfbr1, Cyfip1, Jag1, Dll3, Mib1, Axin1, Plpp3, T, Tbx6, Ssbp3, Ift46,
Hira, Erbb2, Ldb1, Casp8, Notch1, Mthfd1, Ift38, Kdm6a, Nog, Hes1, Msgn1, Pten, Ep300, Nup133, Itgb1, Tfrc, Foxa2, Foxc2, Ptk7, Wnt3a, Ift88, Ccnf, Hus1, THUMPD3-AS1, Ss18,
Fgfr1
